Klf7 (Kruppel-like transcription factor 7 (ubiquitous))
Mus musculus, DoRothEA, low-confidence levels D and E

Confidence scale: A (highest, curated) to E (lowest, predicted from motifs or co-expression)

Confidence E, positive mode of regulation (383):
2510009E07Rik, Abhd2, Acot10, Acot9, Actb, Actn4, Adarb1, Adcy3, Add1, Adgrf5, Afap1, Aff1, Agap1, Ago4, Ahnak, Aida, Akap13, Akt3, Aldh1l2, Amotl2, Angptl1, Ankrd40, Ano6, Anxa6, Aoc3,
Apc, Arb2a, Arhgap19, Arhgap26, Arhgap6, Arhgef17, Arhgef26, Arid5b, Arnt2, Arsb, Asap1, Atf7, Atg4d, Atl3, Atp10d, Atp11a, Atp11b, Atp11c, Atp2b4, Atp8b2, Atxn1, AW549877, Axl, Bcl9, Bmpr2,
Bnip2, Cald1, Calu, Cap1, Capza2, Cav1, Cav2, Cavin1, Cavin2, Cbl, Ccdc50, Cd302, Cd93, Cdc42bpa, Cdc42ep3, Cdip1, Cds2, Celf2, Cep170, Cfl2, Cflar, Chn1, Chst3, Clasp1, Clic4,
Cnot8, Cnr1, Cntln, Col4a1, Col4a2, Col5a2, Col6a3, Coro1c, Cpeb2, Cpne8, Crim1, Csgalnact2, Ctnnb1, Cttnbp2nl, Daam2, Dclre1b, Dcp1a, Dctn1, Dennd3, Dennd5a, Dipk1a, Dixdc1, Dnaaf9, Dnajc13, Dock1,
Dock11, Dock9, Dpm2, Dpyd, Dpysl2, Dpysl3, Dse, Dstyk, Dtna, Dyrk1a, Edf1, Efhd1, Ehd2, Elf4, Elk3, Elmo1, Epas1, Eps8, Erc1, Erg, Ets1, Ezh1, Fam20b, Fat4, Fbxl3,
Fbxo11, Fbxo30, Fchsd2, Fer, Fermt2, Fgd4, Fgd5, Fhl5, Filip1, Filip1l, Flna, Fmnl2, Fmnl3, Fmr1, Fry, Garre1, Gfod1, Ggt5, Git2, Gli3, Gna13, Gnai2, Gnai3, Gnb1, Gnb4,
Gne, Gpr137b, Gpr161, Gpr17, Grb10, Hacl2, Hectd2, Hip1, Hipk3, Hspg2, Ifngr1, Igf1r, Il6st, Ilk, Irak3, Irs1, Irs2, Itga1, Itgb1, Itpr1, Itsn1, Jak1, Josd1, Jtb, Kat6a,
Katnal1, Kbtbd2, Kctd12, Kidins220, Kif13a, Kif1b, Kirrel1, Klf12, Klf6, Klhl42, Kmt2a, Lamc1, Lats2, Lbr, Lca5, Ldlrad4, Lifr, Lims2, Lin7a, Lix1l, Lmod1, Lpp, Lrch1, Lrrfip1, Lrrfip2,
Ltbp1, Lyst, Macf1, Maml2, Map1b, Map3k3, Map7d3, Mbnl1, Med13l, Mef2a, Mmgt1, Mpdz, Mrpl2, Mrpl57, Mrps34, Mrtfb, Msn, Msrb3, Mturn, Myh9, Myo5a, Myrip, Nacc2, Nap1l1, Ncoa3,
Nedd9, Nek7, Neurl1b, Nexn, Nhs, Nhsl2, Nod1, Notch2, Nptn, Nrp2, Numb, Otub1, Pacsin2, Pag1, Palld, Pard3b, Parva, Pcdh19, Pcdhga4, Pcnx1, Peak1, Peli2, Phc1, Picalm, Pik3c2a,
Pik3ca, Pip4k2a, Pkd2, Plcl2, Pln, Plscr4, Ppp1r12a, Ppp1r12b, Prdm2, Prex2, Prickle2, Prkag2, Prkx, Ptpn12, Ptpn21, Ptprb, Ptprm, Pxdn, Pym1, Qki, Rab31, Rapgef1, Rapgef2, Rasal2, Rasgrp2,
Rassf3, Rbfox2, Rbms1, Rbms2, Rbms3, Rbpj, Recql, Renbp, Rhoa, Rhod, Rnf115, Rnf180, Rnf217, Rnf38, Rock1, Rock2, Rps18, Rsu1, Runx2, S1pr1, Sacs, Sash1, Sbf2, Scrn1, Sec14l1,
Septin11, Septin7, Serinc1, Sestd1, Setd7, Sgcb, Sgtb, Shroom4, Ski, Slc12a6, Slc13a4, Slc38a2, Slc9d1, Slmap, Smpd2, Sos2, Sparcl1, Spart, Sptan1, Srf, Srgap2, Ssh1, Ssh2, Stard13, Stard8,
Stat5b, Stat6, Stom, Ston1, Stx2, Svil, Swap70, Synpo2, Syt11, Tacc1, Tanc1, Tcf12, Tcf4, Tead1, Tgfbr2, Tgoln1, Timp3, Tjp1, Tln1, Tmem134, Tmem43, Tmem47, Tmtc1, Tns1, Tpm1,
Traf4, Trak2, Tram2, Trib2, Trio, Trpc6, Ttc28, Txn2, Usp25, Utrn, Vcl, Vezf1, Vgll3, Wasf2, Wbp4, Wdfy3, Wdr26, Wipf1, Wnk1, Wwc2, Xylt1, Ypel2, Zbtb38, Zc3h13, Zeb1,
Zfhx3, Zfp106, Zfp422, Zfp438, Zfp532, Zfy1, Zfy2, Zhx3
